# (1->3)-beta-D-glucan binding

Organism: Candida albicans SC5314
Source: Gene Ontology annotations
Aspect: molecular function
Evidence codes: IMP mutant phenotype

Binding to a (1->3)-beta-D-glucan.

Genes annotated directly (1):
- PIR1 (beta-1,3-glucan linked protein): enables, IMP PMID:40795215

Identifier: GO:0001872
Synonyms: 1,3-beta-D-glucan binding
Parent terms: is a polysaccharide binding
